microRNA set: modulation of chemical synaptic transmission (GO:0050804)
Species: Homo sapiens
Database: miEAA, GO Annotations indirect mature

microRNAs (554):
hsa-miR-200c-3p, hsa-miR-3126-3p, hsa-miR-129-2-3p, hsa-miR-3915, hsa-miR-489-3p, hsa-miR-6769b-3p, hsa-miR-875-3p, hsa-miR-4436a, hsa-miR-3941, hsa-miR-3675-5p, hsa-miR-6806-3p, hsa-miR-525-5p, hsa-miR-6748-5p, hsa-miR-548az-5p, hsa-miR-6513-5p, hsa-miR-3186-3p, hsa-miR-4689, hsa-miR-346, hsa-miR-7110-3p, hsa-miR-6797-5p, hsa-miR-8072, hsa-miR-365b-5p, hsa-miR-1231, hsa-miR-3913-3p, hsa-miR-3666,
hsa-miR-3692-5p, hsa-miR-1257, hsa-miR-93-3p, hsa-miR-1250-3p, hsa-miR-4797-5p, hsa-miR-6125, hsa-miR-548o-3p, hsa-miR-3154, hsa-miR-134-3p, hsa-miR-6829-3p, hsa-miR-26a-5p, hsa-miR-744-5p, hsa-miR-634, hsa-miR-4653-3p, hsa-miR-6877-5p, hsa-miR-4666a-5p, hsa-miR-7111-3p, hsa-miR-2681-3p, hsa-miR-5196-3p, hsa-miR-5739, hsa-miR-3173-3p, hsa-miR-548t-5p, hsa-miR-429, hsa-miR-4700-3p, hsa-miR-23b-3p,
hsa-miR-6501-3p, hsa-miR-3201, hsa-miR-4779, hsa-miR-642a-3p, hsa-miR-4749-5p, hsa-miR-6843-3p, hsa-miR-6760-5p, hsa-miR-4306, hsa-miR-410-3p, hsa-miR-3911, hsa-miR-130b-5p, hsa-miR-6758-5p, hsa-let-7b-5p, hsa-miR-519a-3p, hsa-miR-520a-5p, hsa-miR-600, hsa-miR-96-5p, hsa-miR-6793-3p, hsa-miR-93-5p, hsa-miR-6730-5p, hsa-miR-1260b, hsa-miR-515-5p, hsa-miR-101-3p, hsa-miR-8064, hsa-miR-542-3p,
hsa-miR-2276-5p, hsa-miR-5011-5p, hsa-miR-204-5p, hsa-miR-6804-5p, hsa-miR-4652-3p, hsa-miR-1248, hsa-miR-30a-5p, hsa-miR-548aw, hsa-miR-6813-5p, hsa-miR-6794-5p, hsa-miR-4510, hsa-miR-6895-3p, hsa-miR-3175, hsa-miR-129-1-3p, hsa-miR-378a-3p, hsa-miR-130b-3p, hsa-miR-940, hsa-miR-5192, hsa-miR-3928-5p, hsa-let-7f-2-3p, hsa-miR-153-5p, hsa-miR-30e-5p, hsa-miR-6857-3p, hsa-miR-192-3p, hsa-miR-145-5p,
hsa-miR-548x-5p, hsa-miR-450a-1-3p, hsa-miR-374c-5p, hsa-miR-335-3p, hsa-miR-6504-3p, hsa-miR-6867-3p, hsa-miR-6858-5p, hsa-miR-526b-5p, hsa-miR-4705, hsa-miR-7110-5p, hsa-miR-6510-5p, hsa-miR-767-3p, hsa-miR-382-3p, hsa-miR-374a-5p, hsa-miR-579-3p, hsa-miR-511-3p, hsa-miR-32-5p, hsa-miR-4504, hsa-miR-185-5p, hsa-miR-10a-5p, hsa-miR-4469, hsa-miR-455-5p, hsa-miR-127-5p, hsa-miR-4530, hsa-miR-5189-5p,
hsa-miR-211-5p, hsa-miR-31-3p, hsa-miR-3663-5p, hsa-miR-192-5p, hsa-miR-1324, hsa-miR-4706, hsa-miR-1271-5p, hsa-miR-1468-3p, hsa-miR-6728-5p, hsa-miR-1914-5p, hsa-miR-548b-3p, hsa-miR-6751-5p, hsa-miR-3065-3p, hsa-miR-342-3p, hsa-miR-126-5p, hsa-miR-5699-3p, hsa-miR-6836-3p, hsa-miR-7-5p, hsa-miR-6875-3p, hsa-miR-532-3p, hsa-miR-4688, hsa-miR-377-3p, hsa-miR-5581-3p, hsa-miR-3612, hsa-miR-4756-5p,
hsa-miR-135b-5p, hsa-miR-149-3p, hsa-miR-6870-5p, hsa-miR-519d-3p, hsa-miR-4685-5p, hsa-miR-519d-5p, hsa-miR-6781-5p, hsa-miR-6873-5p, hsa-miR-3184-5p, hsa-miR-586, hsa-miR-138-5p, hsa-miR-20a-5p, hsa-miR-223-5p, hsa-miR-6840-3p, hsa-miR-378a-5p, hsa-miR-6835-5p, hsa-miR-448, hsa-miR-6768-5p, hsa-miR-6886-3p, hsa-miR-623, hsa-miR-26b-5p, hsa-miR-5087, hsa-miR-642b-5p, hsa-miR-6883-5p, hsa-miR-148b-3p,
hsa-miR-1237-3p, hsa-miR-603, hsa-miR-578, hsa-miR-877-3p, hsa-miR-617, hsa-miR-605-5p, hsa-miR-6129, hsa-miR-766-3p, hsa-miR-655-3p, hsa-miR-4791, hsa-miR-6731-5p, hsa-miR-466, hsa-miR-8485, hsa-miR-3122, hsa-miR-6785-5p, hsa-miR-4467, hsa-miR-1251-3p, hsa-miR-3179, hsa-miR-6771-3p, hsa-miR-6516-3p, hsa-miR-942-5p, hsa-miR-298, hsa-miR-6833-3p, hsa-miR-5193, hsa-miR-1277-5p,
hsa-miR-133a-5p, hsa-miR-1321, hsa-miR-6778-3p, hsa-miR-5088-5p, hsa-miR-4722-5p, hsa-miR-6892-3p, hsa-miR-6853-5p, hsa-miR-4448, hsa-miR-6780a-3p, hsa-miR-3925-5p, hsa-miR-296-3p, hsa-miR-6856-5p, hsa-miR-4287, hsa-miR-2355-5p, hsa-miR-922, hsa-miR-212-5p, hsa-miR-5196-5p, hsa-miR-190a-3p, hsa-miR-1224-5p, hsa-miR-6718-5p, hsa-miR-6837-5p, hsa-miR-148a-5p, hsa-miR-6507-5p, hsa-miR-3158-3p, hsa-miR-632,
hsa-miR-944, hsa-miR-101-5p, hsa-miR-1252-5p, hsa-miR-4775, hsa-miR-6818-5p, hsa-miR-4433b-3p, hsa-miR-196a-5p, hsa-miR-3686, hsa-miR-548f-5p, hsa-miR-1238-3p, hsa-miR-6871-3p, hsa-miR-1278, hsa-miR-548ah-3p, hsa-miR-3918, hsa-miR-1249-5p, hsa-miR-548m, hsa-miR-4739, hsa-miR-3183, hsa-miR-499a-3p, hsa-miR-1228-3p, hsa-miR-4516, hsa-miR-3139, hsa-miR-369-3p, hsa-miR-887-5p, hsa-miR-548x-3p,
hsa-miR-197-3p, hsa-miR-574-5p, hsa-miR-3689d, hsa-miR-4723-5p, hsa-miR-8077, hsa-miR-30b-5p, hsa-miR-367-3p, hsa-miR-4645-5p, hsa-miR-1226-3p, hsa-miR-4711-3p, hsa-miR-4446-3p, hsa-miR-362-3p, hsa-miR-6742-5p, hsa-miR-1323, hsa-miR-3202, hsa-miR-1827, hsa-miR-4659a-3p, hsa-miR-6842-5p, hsa-miR-6749-3p, hsa-miR-6867-5p, hsa-miR-6130, hsa-miR-4709-3p, hsa-miR-6890-5p, hsa-miR-1298-3p, hsa-miR-6792-3p,
hsa-miR-7113-5p, hsa-miR-484, hsa-miR-4743-5p, hsa-miR-19b-3p, hsa-miR-5695, hsa-miR-1299, hsa-miR-6842-3p, hsa-miR-132-5p, hsa-miR-6803-5p, hsa-miR-4288, hsa-miR-370-3p, hsa-miR-1260a, hsa-miR-502-3p, hsa-miR-6792-5p, hsa-miR-4691-5p, hsa-miR-6802-5p, hsa-miR-8066, hsa-miR-3180-5p, hsa-miR-4743-3p, hsa-miR-4731-5p, hsa-miR-375-3p, hsa-miR-186-5p, hsa-miR-6085, hsa-miR-6832-3p, hsa-miR-8085,
hsa-miR-7151-3p, hsa-miR-4753-3p, hsa-let-7e-5p, hsa-miR-519b-3p, hsa-miR-6817-3p, hsa-miR-124-3p, hsa-miR-3118, hsa-miR-577, hsa-miR-1185-2-3p, hsa-miR-6746-5p, hsa-miR-493-5p, hsa-miR-607, hsa-miR-4734, hsa-miR-3140-3p, hsa-miR-6071, hsa-miR-4719, hsa-miR-7106-5p, hsa-miR-181a-5p, hsa-miR-181b-5p, hsa-miR-3177-5p, hsa-miR-7113-3p, hsa-miR-4793-3p, hsa-miR-4643, hsa-miR-149-5p, hsa-miR-106b-5p,
hsa-miR-3960, hsa-miR-329-3p, hsa-miR-889-5p, hsa-miR-513b-3p, hsa-miR-4659b-3p, hsa-miR-20b-5p, hsa-miR-7111-5p, hsa-miR-130a-5p, hsa-miR-4723-3p, hsa-miR-25-3p, hsa-miR-3141, hsa-miR-423-5p, hsa-miR-6893-5p, hsa-miR-4666b, hsa-miR-4307, hsa-miR-5703, hsa-miR-7703, hsa-miR-19a-3p, hsa-miR-3198, hsa-miR-4295, hsa-miR-642b-3p, hsa-miR-660-3p, hsa-miR-188-5p, hsa-miR-6770-5p, hsa-miR-106a-5p,
hsa-miR-4687-3p, hsa-miR-670-5p, hsa-miR-6825-5p, hsa-miR-495-3p, hsa-miR-6069, hsa-miR-4662a-3p, hsa-miR-4644, hsa-miR-4283, hsa-miR-6815-5p, hsa-miR-7-1-3p, hsa-miR-23a-3p, hsa-miR-550b-3p, hsa-miR-590-3p, hsa-miR-323a-3p, hsa-miR-5698, hsa-miR-18a-5p, hsa-miR-5011-3p, hsa-miR-4699-5p, hsa-miR-5582-3p, hsa-miR-15b-3p, hsa-miR-582-3p, hsa-miR-4485-5p, hsa-miR-4685-3p, hsa-miR-3924, hsa-miR-5089-5p,
hsa-miR-3171, hsa-miR-203a-5p, hsa-miR-5580-3p, hsa-miR-222-3p, hsa-miR-664b-3p, hsa-miR-6757-3p, hsa-miR-548aj-3p, hsa-miR-3123, hsa-miR-33a-3p, hsa-miR-6873-3p, hsa-miR-6845-3p, hsa-miR-6791-3p, hsa-miR-6866-3p, hsa-miR-765, hsa-miR-6134, hsa-miR-1178-3p, hsa-miR-25-5p, hsa-miR-4513, hsa-miR-301b-3p, hsa-miR-6798-5p, hsa-miR-5187-3p, hsa-miR-7-2-3p, hsa-miR-6851-5p, hsa-miR-182-5p, hsa-miR-4796-3p,
hsa-miR-6800-5p, hsa-miR-6736-3p, hsa-miR-134-5p, hsa-miR-548aj-5p, hsa-miR-4439, hsa-miR-3195, hsa-miR-519c-3p, hsa-miR-542-5p, hsa-miR-508-5p, hsa-miR-1303, hsa-miR-335-5p, hsa-miR-760, hsa-miR-3609, hsa-miR-548c-3p, hsa-miR-1185-1-3p, hsa-miR-6848-3p, hsa-miR-139-3p, hsa-miR-6891-5p, hsa-miR-4789-3p, hsa-miR-4686, hsa-miR-5688, hsa-miR-200b-3p, hsa-miR-627-3p, hsa-miR-3160-3p, hsa-miR-450b-3p,
hsa-miR-1224-3p, hsa-miR-4795-3p, hsa-miR-6844, hsa-miR-4768-3p, hsa-miR-548aq-3p, hsa-miR-144-3p, hsa-miR-6752-3p, hsa-miR-1243, hsa-miR-6133, hsa-miR-548p, hsa-miR-3150b-3p, hsa-miR-500a-5p, hsa-miR-4421, hsa-miR-670-3p, hsa-miR-6808-5p, hsa-miR-4716-3p, hsa-miR-7106-3p, hsa-miR-488-3p, hsa-miR-650, hsa-miR-6893-3p, hsa-miR-4768-5p, hsa-miR-141-5p, hsa-miR-6831-3p, hsa-miR-365a-5p, hsa-miR-6855-3p,
hsa-miR-6748-3p, hsa-miR-642a-5p, hsa-miR-3913-5p, hsa-miR-6828-3p, hsa-miR-5197-3p, hsa-miR-644a, hsa-miR-6849-3p, hsa-miR-4673, hsa-miR-409-5p, hsa-miR-4778-3p, hsa-miR-2116-3p, hsa-miR-1304-5p, hsa-miR-8063, hsa-miR-3124-3p, hsa-miR-147a, hsa-miR-1255b-2-3p, hsa-miR-7112-5p, hsa-miR-6127, hsa-miR-92a-3p, hsa-miR-4434, hsa-miR-5589-5p, hsa-miR-615-5p, hsa-miR-593-5p, hsa-miR-7704, hsa-miR-6758-3p,
hsa-miR-4762-5p, hsa-miR-6752-5p, hsa-miR-6826-3p, hsa-miR-122-5p, hsa-miR-454-3p, hsa-miR-196a-3p, hsa-miR-6780b-3p, hsa-miR-4789-5p, hsa-miR-4268, hsa-miR-6773-3p, hsa-miR-7114-5p, hsa-miR-4728-5p, hsa-miR-7974, hsa-miR-6131, hsa-miR-6881-3p, hsa-miR-6865-5p, hsa-miR-5002-5p, hsa-miR-215-5p, hsa-miR-183-5p, hsa-miR-647, hsa-miR-4668-3p, hsa-miR-548ah-5p, hsa-miR-92a-2-5p, hsa-miR-6728-3p, hsa-miR-5000-3p,
hsa-miR-363-3p, hsa-miR-23c, hsa-miR-28-5p, hsa-miR-519e-5p, hsa-miR-3119, hsa-miR-92b-3p, hsa-miR-4747-5p, hsa-miR-651-3p, hsa-miR-4496, hsa-miR-3136-5p, hsa-miR-301a-3p, hsa-miR-548j-3p, hsa-miR-708-5p, hsa-miR-501-3p, hsa-miR-186-3p, hsa-miR-4780, hsa-miR-769-3p, hsa-miR-6809-3p, hsa-miR-6722-5p, hsa-miR-3671, hsa-miR-5692a, hsa-miR-5681a, hsa-miR-548am-3p, hsa-miR-4660, hsa-miR-8074,
hsa-miR-3163, hsa-miR-4784, hsa-miR-7855-5p, hsa-miR-135a-5p, hsa-miR-128-3p, hsa-miR-203b-5p, hsa-miR-6747-3p, hsa-miR-499b-3p, hsa-miR-2467-5p, hsa-miR-4710, hsa-miR-548g-5p, hsa-miR-4533, hsa-miR-6128, hsa-miR-501-5p, hsa-miR-526b-3p, hsa-miR-5003-3p, hsa-miR-548ae-3p, hsa-miR-6743-5p, hsa-miR-4309, hsa-miR-130a-3p, hsa-miR-4511, hsa-miR-17-5p, hsa-miR-21-5p, hsa-miR-339-5p, hsa-miR-6083,
hsa-miR-3654, hsa-miR-338-3p, hsa-miR-4323, hsa-miR-4503
